Trifolium subterraneum: curated Gene Ontology annotations
Source: UniProt-GOA
Evidence codes: ISS sequence or structural similarity

phenylalanine ammonia-lyase activity (molecular function, GO:0045548)
- PAL1 (Phenylalanine ammonia-lyase): enables, ISS
